Gene list: FLT4 human kinase ARCHS4 coexpression
Species: Homo sapiens
Database: Enrichr library ARCHS4 Kinases Coexp
Set type: genes whose expression correlates most with the named gene across public RNA-seq samples
Resource: http://amp.pharm.mssm.edu/archs4

Genes (299):
TIE1, DLL4, BMP1, RASIP1, PSG5, ESAM, LIPE, COL18A1, KDM5C, FAM43A, FMO2, TNS2, AOC3, CAPN15, KMT2B, LAMC3, KISS1, N4BP3, SELENON, PLVAP, COL4A3, AC255361.1, GPR78, ECHDC2, ARHGEF17,
ADAM15, ECE1, PER1, EMCN, TBC1D9B, DUS1L, POLE, BCR, ESM1, PSG1, LVRN, HOXD10, NOTCH4, LAMA4, ADH1B, ATP11A, COL15A1, PCDH1, FURIN, SIGLEC6, TLX1, RAC3, FOXC1, LAMA5, PKN3,
CSNK1E, COL4A2, GJA4, AC009336.19, ARAP3, HHIP, C1QTNF1, HSD3B1, MMRN2, BTNL9, FBXL19, JAG2, THSD1, EHD4, SASH1, DLC1, VWF, BOK, KANK3, RIPOR1, LRP3, EPHB4, CDC42BPB, HOXD11, RP11-958N24.1,
SMAD6, PLIN4, RAMP3, PPP1R12C, CD93, TMEM259, PAPPA, MCAM, MXD4, HDAC7, PEAR1, PTPRM, TMEM255B, EFNB2, RNF40, PKD1P1, PTPRB, TBX1, KDR, NRARP, CPSF1, ABCA3, SEMA3B, TNS1, EEF2,
BCL6B, PSG4, LRRC32, MYH9, PLEKHJ1, JCAD, MOCS1, RAMP2, PKN1, HOXD13, PDGFB, CCM2L, GIMAP8, COL4A1, MMRN1, SRCAP, TSC2, PAPPA2, EGFL7, RP11-514P8.6, CEBPE, ADGRF5, AVPR2, SFTPC, CLDN5,
NID1, EXOC3L1, MAFK, SCRIB, BMP6, CNOT12, EFEMP1, TNRC18, ROBO4, GARRE1, PLSCR4, INF2, NPR1, SYNPO, FZD4, PPM1F, TINAGL1, PLXND1, SHE, TGFBR2, HECW2, NHERF2, MBD3, APLN, PECAM1,
NKX2-4, DAB2IP, ARHGEF15, ZC3H7B, PLIN1, DOCK6, DIPK1B, GDPD5, ARHGAP31, SOX17, EPAS1, SMTN, KIF26A, ZDHHC8, TAOK2, BMX, ZFAT, GTF3C1, PXDN, AL513122.2, CD34, MYBBP1A, TBC1D4, NEURL1B, BCAR1,
PSG3, COBLL1, SETD1A, CDC42EP1, INTS1, HSPA12B, PGF, GALNT18, GABRE, SYMPK, PALMD, ADAM12, CLIC5, TSPAN18, PALD1, NDST1, SHANK3, YBX3, MTA1, EDN1, GPIHBP1, SCARF1, IRS4, LAMB2, TNXB,
TEK, STRN4, CSHL1, ENG, NOTCH1, LIMD1, PIEZO1, SF3A2, SOX18, NOS3, SKI, C7, SVEP1, LTBP4, SHROOM4, LDB2, SIN3B, ECSCR, PSG11, AGER, VASH1, CASKIN2, FGD5, CICP14, CYP11A1,
ANGPT2, MAP3K6, AFAP1L1, VWFP1, ITGA9, RP6-24A23.6, ZNF768, SPTBN5, PSG9, INO80E, HSD17B1, CLEC14A, FLT1, TSPAN9, SLCO2A1, TRPV6, CRIM1, MAP3K11, HSPG2, HMX1, CALCRL, UNC5B, ADCY4, PIM3, C1orf115,
PIK3C2B, TRARG1, HTRA3, PSG7, TUBGCP6, ADGRA2, PSG8, MAZ, ERG, MED12, TM4SF18, DIPK2B, ZNF598, MYO1C, CYP19A1, LAMB1, PALM2AKAP2, DCHS1, GIPC3, PNPLA2, ZNF703, SOX7, ADGRL4, DYSF, LYVE1,
PSG6, SEMA3G, AMOT, OIT3, FLI1, HYAL2, MAN2C1, CSH1, GJA5, CSH2, RAPGEF3, DOCK9, GH2, KMT2D, SPTBN1, ITGA5, FCN3, PCDH12, RHOB, ACVRL1, SNRNP70, TAF1C, AQP1, HSD17B1P1
